Organism: Homo sapiens
Source: ChEA3 tissue library, cervix
Content: genes co-expressed with the factor in samples of this tissue

Co-expressed genes (300):
LDLRAD4, CYTH1, TRPS1, CAPN12, SPATA32, PRKCE, CMIP, MAP2K3, C1orf56, RBM47, KLF10, CHMP1B, HLA-V, METRNL, AC079753.4, RP11-849F2.7, RP11-255B23.1, PROZ, VPS35L, SKI, FABP2, CELA2A, GNAT1, RP13-672B3.5, AC020550.7,
RP4-597N16.1, DENND2B, RP11-158M2.6, MCCD1, CAND2, RP11-712L6.8, CFAP74, RPL7P35, VHLL, MROH2A, AKR1B1P6, RBPJL, BNIPL, RAB3C, MBP, FOXC2, QRFP, SNAPC5, RP11-559N14.6, KRABD2, DUSP4, GSTO2, RP11-681L4.2, TMBIM7P, CABLES2,
RP11-270F18.2, PKLR, SLC25A2, RP11-313H3.1, RP11-434I12.5, IRAK2, RP11-681L4.1, MPL, RP11-739N20.3, NUAK2, MRPL32P1, COL23A1, ABCG8, AC073551.1, ODF4, EPHX3, ITGB1BP2, ITPRIP, SSX7, RP11-1167A19.6, TTC21A, MATN4, FOXL1, ZBP1, RP1L1,
AMPD1, LIF, CTB-10G5.1, DRC9, SAP30BP, ST6GALNAC2, AP000648.6, CELA2B, FBXW10, RP11-59H1.1, RP11-179H18.8, PGBD5, AC005477.1, OLFM1, PNLDC1, ACTBP14, MGAT4C, TMPRSS7, PCDHB18P, SLC23A1, TEX101, PRR13P4, ONECUT1, TP53TG5, CSNK1E,
RAB20, CYCSP52, WDR95P, SOWAHD, KIF17, CMKLR2, MINDY1, HK3, CRB2, EPGN, RP11-713C19.1, CFAP141, RP5-930J4.5, COA8, PHF19, TNP2, ZNF547, OPALIN, RP11-40B20.1, OR10B1P, AC073072.6, ATP2B2, RPL39P5, CACNG5, TRAF3,
RPSAP71, ANKRD11, KLF9, RP11-472E5.3, RP11-534P19.1, RPL15P4, AL590762.6, RP11-814E24.1, KLB, RP11-391L3.5, AP001425.14, RASSF10, MTUS2, RP11-618M23.1, TNIP1, SLC6A13, PHLDA3, CTD-2515H24.1, SCN3B, IFNA7, PI4K2A, AC064853.3, COX6CP11, RP11-553L6.3, RP11-486O13.5,
RNF212, FCF1P6, EIF4E, CTRC, FNDC7, DNAH17, THRAP3P1, CTC-311G1.1, GRAP, RP11-718M20.5, ITIH2, EFCAB8, THEMIS3P, COX6B2, FCAMR, RP11-184C23.4, SLC8A3, KRT8P29, COLEC11, B3GAT3P1, NLRP1, NPM1P46, TEX13C, DIPK1A, CTD-2552B11.3,
MED28P1, XXBAC-BPG16N22.5, KIRREL3, NFATC2, GNAI2P2, GPX3, PHOX2B, RAD23BP2, GCNT7, CYP51A1P2, RP1-182O16.2, TBXT, ADAMTSL4, CDC42EP2, RP11-462D18.2, CA14, GPBAR1, BCL3, RP11-294L11.1, OR7E23P, AC133644.3, DNM1, OR11H4, TPRKBP1, VWA3A,
GNG7, HLA-F, AC064836.3, TTLL9, FMNL1, RP11-49I11.2, TTC24, PPIAP25, RP11-294J22.5, TUBD1, MCF2L, RPS29P6, AC073657.1, SLA2, AC019206.1, SYS1, RPSAP69, RP11-685B14.3, MAMSTR, EFL1P2, SLC25A39P2, RP11-546B8.1, AC073065.3, ACE3P, DLEC1P1,
AC068491.3, RP11-201O14.2, ESRRG, DBX1, RP11-639E23.1, AC092066.6, RAPSN, SNX29, SNIP1, MKI67P1, KCND3, RP11-215P8.1, RP1-164F3.8, CARD14, KRT18P35, AC008759.1, TMEM190, CTC-311G1.2, RBBP8NL, RP11-407N17.2, KARS1P2, CTB-49A3.1, ST8SIA5, RP11-63P12.2, DRD3,
RP5-1099C19.2, MORN4, TNN, OTP, IFNWP18, TENM1, MECOM, UBE2CP3, CAMK4, NR5A1, MLLT11, BICD1P1, TSPAN18, OR6X1, SPCS2P3, C18orf32, SNRPGP8, COX4I1P1, LDHBP1, RP11-446E9.1, COP1P1, NDUFB8P2, FOXP4, RP11-1084J3.1, CH17-124M20.1,
KLF3P2, TKTL2, FAM181B, RP11-134G8.2, MLNR, GHSR, MTRNR2L11, CH507-254M2.4, ARL10, FHL2, CUX1, DNAJC19P5, RCC2P8, RP11-6F2.3, GTF2IRD1, ASB11, ITIH3, KLHL25, AC019084.7, GS1-124K5.9, CSRNP1, PLEKHG6, CTA-313A17.5, RP11-769N21.2, COL25A1

Transcription factor: ETS2 (ETS proto-oncogene 2, transcription factor)
